Pathway: Transmission across Electrical Synapses
Species: Rattus norvegicus
Database: Reactome, Enrichment Map gene sets
Identifier: R-RNO-112307.1
Note: members projected from human orthologs

Genes (5):
Gja10 Panx2 Gjd2 Gjc1 Panx1
